Organism: Mus musculus
Source: Gene Ontology annotations
Aspect: molecular function
Evidence codes: IBA biological aspect of ancestor; IEA electronic annotation; ISO sequence orthology; ISS sequence or structural similarity

Genes annotated directly (2):
- Nolc1 (nucleolar and coiled-body phosphoprotein 1): enables, ISO
- Nopchap1 (NOP protein chaperone 1): enables, ISS; IBA; IEA; ISO

GO term: box C/D methylation guide snoRNP complex binding
Binding to a box C/D methylation guide snoRNP complex.
Identifier: GO:0062064
Parent terms: is a snoRNP binding
